Organism: Homo sapiens
Source: Rat Genome Database disease ontology annotations
Evidence codes: EXP inferred from experiment; IAGP association of genotype and phenotype; IDA direct assay; ISO sequence orthology

Genes annotated directly (44):
- ANK3 (ankyrin 3): EXP from CTD PMID:29109170
- APOE (apolipoprotein E): ISO PMID:15007105
- AVP (arginine vasopressin): ISO PMID:15142835
- BPIFA1 (BPI fold containing family A member 1): EXP from CTD PMID:15513904
- C3 (complement C3): ISO PMID:30657461
- C5 (complement C5): ISO PMID:30657461
- CAMK2A (calcium/calmodulin dependent protein kinase II alpha): IAGP from ClinVar PMID:25741868
- CAT (catalase): EXP from CTD PMID:26074427
- CRHR1 (corticotropin releasing hormone receptor 1): sexual dimorphism, ISO PMID:29251811
- DIO3 (iodothyronine deiodinase 3): treatment, ISO PMID:23763370
- DNMT1 (DNA methyltransferase 1): ISO PMID:26509893
- DNMT3B (DNA methyltransferase 3 beta): ISO PMID:26509893
- DRD2 (dopamine receptor D2): ISO PMID:26509893; ISO PMID:28710248
- EHMT2 (euchromatic histone lysine methyltransferase 2): ISO PMID:26509893
- GABRB3 (gamma-aminobutyric acid type A receptor subunit beta3): sexual dimorphism, ISO PMID:30312858 | treatment, ISO PMID:23763370
- GABRG2 (gamma-aminobutyric acid type A receptor subunit gamma2): ISO PMID:18514412
- GRIN2B (glutamate ionotropic receptor NMDA type subunit 2B): treatment, ISO PMID:22037411; ISO PMID:23763370
- HDAC2 (histone deacetylase 2): ISO PMID:26509893
- HDAC4 (histone deacetylase 4): ISO PMID:26509893
- HSD11B2 (hydroxysteroid 11-beta dehydrogenase 2): ISO PMID:26342748
- IGF1 (insulin like growth factor 1): ISO PMID:16909201
- IGF1R (insulin like growth factor 1 receptor): ISO PMID:16909201
- MAT2A (methionine adenosyltransferase 2A): ISO PMID:26180184
- MECP2 (methyl-CpG binding protein 2): ISO PMID:26509893 | treatment, ISO PMID:23763370
- MIR326 (microRNA 326): ISO PMID:28710248
- MIR7-3 (microRNA 7-3): ISO PMID:28710248
- MTR (5-methyltetrahydrofolate-homocysteine methyltransferase): ISO PMID:26180184
- NOS1 (nitric oxide synthase 1): EXP from CTD PMID:25511929
- NR3C2 (nuclear receptor subfamily 3 group C member 2): sexual dimorphism, ISO PMID:29251811
- OPRK1 (opioid receptor kappa 1): ISO PMID:29678771
- OPRL1 (opioid related nociceptin receptor 1): ISO PMID:29678771
- PDYN (prodynorphin): ISO PMID:29678771
- PER2 (period circadian regulator 2): treatment, IDA PMID:31329297
- PNOC (prepronociceptin): ISO PMID:29678771
- POMC (proopiomelanocortin): treatment, IDA PMID:31329297
- PRL (prolactin): ISO PMID:26509893; ISO PMID:28710248
- PTEN (phosphatase and tensin homolog): ISO PMID:12700235
- RASGRF1 (Ras protein specific guanine nucleotide releasing factor 1): treatment, ISO PMID:23763370
- RPS6KA1 (ribosomal protein S6 kinase A1): EXP from CTD PMID:29109170
- SETD7 (SET domain containing 7, histone lysine methyltransferase): ISO PMID:26509893
- SLC25A12 (solute carrier family 25 member 12): treatment, ISO PMID:23763370
- SLC6A4 (solute carrier family 6 member 4): ISO PMID:26180184
- TLR4 (toll like receptor 4): ameliorates, ISO PMID:30312858
- UBE3A (ubiquitin protein ligase E3A): treatment, ISO PMID:23763370

Further genes annotated to more specific terms (2):
- ARHGEF10 (Rho guanine nucleotide exchange factor 10)
- RHOA (ras homolog family member A)

Disease: fetal alcohol spectrum disorder
A specific developmental disorder and physical disorder that is characterized by physical, behavioral and learning birth defects resulting from maternal ingestion of alcohol during pregnancy.
Identifier: DOID:0050696
Synonyms: FAE (fetal alcohol effects); FASD; fetal alcohol syndrome; growth retardation, facial abnormalities, and central nervous system dysfunction
Parent terms: is a specific developmental disorder; is a alcohol-induced mental disorder; is a Fetal Diseases
Child terms with annotated genes: fetal alcohol syndrome (2); alcohol-related birth defects (3)
